nucleus of lateral lemniscus
Mus musculus, Alliance of Genome Resources curated wild-type expression

Identifier: EMAPA:38143
Parent terms: is a brainstem nucleus
Child terms with annotated genes: dorsal nucleus of lateral lemniscus (3); ventral nucleus of lateral lemniscus (3)
Aspect: anatomical structure

Genes expressed here (5):
- Gad1 (glutamate decarboxylase 1): (TS26, RNA in situ) PMID:22627282
- Gata2 (GATA binding protein 2): (TS22, RNA in situ) PMID:21345367
- Lsamp (limbic system-associated membrane protein): (TS28, knock-in reporter) PMID:24633737
- Prmt8 (protein arginine N-methyltransferase 8): (TS28, RNA in situ) PMID:17512914
- Tmcc1 (transmembrane and coiled coil domains 1): (TS22, RNA in situ) PMID:21345367

Further genes annotated to more specific terms (4):
Cbln2, Med1, Cbln1, Cntn5
